# intracellular protein transport

Organism: Mus musculus
Source: Gene Ontology annotations
Aspect: biological process
Evidence codes: IBA biological aspect of ancestor; IDA direct assay; IEA electronic annotation; IMP mutant phenotype; IPI physical interaction; ISO sequence orthology; ISS sequence or structural similarity; NAS non-traceable author statement; TAS traceable author statement

The directed movement of proteins in a cell, including the movement of proteins between specific compartments or structures within a cell, such as organelles of a eukaryotic cell.

Genes annotated directly (69):
- Ap1b1 (adaptor protein complex AP-1, beta 1 subunit): acts upstream of or within, TAS PMID:9714600 | involved in, IEA
- Ap1g1 (adaptor protein complex AP-1, gamma 1 subunit): acts upstream of or within, TAS PMID:9714600 | involved in, IEA
- Ap1g2 (adaptor protein complex AP-1, gamma 2 subunit): acts upstream of or within, TAS PMID:9714600 | involved in, IEA
- Ap1m1 (adaptor-related protein complex AP-1, mu subunit 1): acts upstream of or within, TAS PMID:9714600 | involved in, IEA
- Ap1m2 (adaptor protein complex AP-1, mu 2 subunit): acts upstream of or within, TAS PMID:9714600 | involved in, IEA
- Ap1s1 (adaptor protein complex AP-1, sigma 1): involved in, NAS PMID:2040623; IEA
- Ap2a1 (adaptor-related protein complex 2, alpha 1 subunit): acts upstream of or within, TAS PMID:9714600 | involved in, IEA
- Ap2a2 (adaptor-related protein complex 2, alpha 2 subunit): acts upstream of or within, TAS PMID:9714600 | involved in, IEA
- Ap2m1 (adaptor-related protein complex 2, mu 1 subunit): acts upstream of or within, TAS PMID:9714600 | involved in, IEA
- Ap3b1 (adaptor-related protein complex 3, beta 1 subunit): acts upstream of or within, IMP PMID:20847273; TAS PMID:9714600 | involved in, IEA
- Ap3b2 (adaptor-related protein complex 3, beta 2 subunit): acts upstream of or within, TAS PMID:9714600 | involved in, IEA
- Ap3d1 (adaptor-related protein complex 3, delta 1 subunit): acts upstream of or within, IMP PMID:14557411; TAS PMID:9714600 | involved in, IEA
- Ap3s1 (adaptor-related protein complex 3, sigma 1 subunit): acts upstream of or within, TAS PMID:9714600 | involved in, IEA
- Ap3s2 (adaptor-related protein complex 3, sigma 2 subunit): acts upstream of or within, TAS PMID:9714600 | involved in, IEA
- Ap4b1 (adaptor-related protein complex AP-4, beta 1): acts upstream of or within, TAS PMID:10436028; TAS PMID:9714600 | involved in, IEA
- Ap4e1 (adaptor-related protein complex AP-4, epsilon 1): acts upstream of or within, TAS PMID:9714600 | involved in, IEA
- Ap4m1 (adaptor-related protein complex AP-4, mu 1): acts upstream of or within, TAS PMID:9714600 | involved in, IEA; ISS; ISO
- Ap4s1 (adaptor-related protein complex AP-4, sigma 1): acts upstream of or within, TAS PMID:9714600
- Apba1 (amyloid beta precursor protein binding family A member 1): acts upstream of or within, IPI with Cask PMID:9822620
- Arfip1 (ARF interacting protein 1): acts upstream of or within, ISO | involved in, IBA
- Aspscr1 (ASPSCR1 tether for SLC2A4, UBX domain containing): acts upstream of or within, IDA PMID:14562105 | involved in, IBA
- Bloc1s2 (biogenesis of lysosomal organelles complex-1, subunit 2): involved in, IMP (has input Notch1) PMID:27719760
- Cd74 (CD74 antigen (invariant polypeptide of major histocompatibility complex, class II antigen-associated)): acts upstream of or within, IDA PMID:11754812; IDA PMID:15294975; IMP PMID:7679955 | involved in, IEA
- Cdk5 (cyclin dependent kinase 5): acts upstream of or within, IMP PMID:8855328
- Creld2 (cysteine-rich with EGF-like domains 2): acts upstream of or within, IMP (has input Lrp1) PMID:32181934
- Cttn (cortactin): involved in, IMP PMID:17959782; ISS; IEA; ISO
- Fam91a1 (family with sequence similarity 91, member A1): involved in, ISS; IBA; IEA; ISO
- Gfap (glial fibrillary acidic protein): acts upstream of or within positive effect, IMP (has input Slc1a2; has input Slc1a1) PMID:15135219
- Gga1 (golgi associated, gamma adaptin ear containing, ARF binding protein 1): involved in, IEA; ISS; ISO
- Gpihbp1 (GPI-anchored HDL-binding protein 1): involved in, IDA PMID:20620994
- Grik2 (glutamate receptor, ionotropic, kainate 2 (beta 2)): acts upstream of or within, IDA PMID:15014126
- Ift27 (intraflagellar transport 27): involved in, IMP PMID:25446516; IEA; ISO
- Kif13a (kinesin family member 13A): involved in, ISS; IBA; ISO
- Laptm5 (lysosomal-associated protein transmembrane 5): involved in, IMP (occurs in stromal cell of bone marrow; has input Tnfsf11; has start location cytoplasm) PMID:31545469
- Large1 (LARGE xylosyl- and glucuronyltransferase 1): acts upstream of or within, IDA PMID:29915039; IMP PMID:29915039
- M6pr (mannose-6-phosphate receptor, cation dependent): acts upstream of or within, TAS PMID:11042173
- Mpdz (multiple PDZ domain crumbs cell polarity complex component): involved in, IMP (has input Gpr37) PMID:25977097
- Myo7a (myosin VIIA): acts upstream of or within, IMP PMID:10414956
- Napa (N-ethylmaleimide sensitive fusion protein attachment protein alpha): acts upstream of or within, IMP PMID:14755058 | involved in, IEA; IBA
- Ngfr (nerve growth factor receptor (TNFR superfamily, member 16)): involved in, IMP PMID:22460790
- Psap (prosaposin): acts upstream of or within, IMP PMID:17353235
- Rab10 (RAB10, member RAS oncogene family): acts upstream of or within, TAS PMID:11042173
- Rab13 (RAB13, member RAS oncogene family): acts upstream of or within, TAS PMID:11042173
- Rab1a (RAB1A, member RAS oncogene family): acts upstream of or within, TAS PMID:11042173 | involved in, IBA
- Rab2a (RAB2A, member RAS oncogene family): acts upstream of or within, TAS PMID:11042173
- Rab6a (RAB6A, member RAS oncogene family): acts upstream of or within, TAS PMID:11042173 | involved in, IBA
- Rab7 (RAB7, member RAS oncogene family): acts upstream of or within, TAS PMID:11042173
- Rffl (ring finger and FYVE like domain containing protein): acts upstream of or within, IDA PMID:15229288
- Rhob (ras homolog family member B): acts upstream of or within, IMP PMID:17623777
- Scamp3 (secretory carrier membrane protein 3): acts upstream of or within, TAS PMID:11042173
- Scg5 (secretogranin V): involved in, IDA PMID:9348280
- Sec23a (SEC23 homolog A, COPII coat complex component): acts upstream of or within, TAS PMID:11042173 | involved in, IEA
- Snx27 (sorting nexin family member 27): involved in, ISS; ISO; IEA
- Snx6 (sorting nexin 6): involved in, IEA; ISS; ISO
- Snx8 (sorting nexin 8): involved in, ISS; IBA; ISO
- Snx9 (sorting nexin 9): acts upstream of or within, IMP PMID:12917015 | involved in, IEA; ISO
- Sorcs2 (sortilin-related VPS10 domain containing receptor 2): involved in, IMP PMID:30840898
- Syndig1 (synapse differentiation inducing 1): involved in, IDA PMID:20152115
- Tamalin (trafficking regulator and scaffold protein tamalin): acts upstream of or within, ISO PMID:11850456
- Tbc1d13 (TBC1 domain family, member 13): involved in, IDA PMID:22762500; IBA
- Tmed10 (transmembrane p24 trafficking protein 10): involved in, TAS PMID:17101722; IBA; IEA; ISO
- Tmed2 (transmembrane p24 trafficking protein 2): involved in, IBA; IEA; ISO
- Tuba1a (tubulin, alpha 1A): involved in, IMP PMID:32184299
- Unc93b1 (unc-93 homolog B1, TLR signaling regulator): involved in, IMP PMID:18305481; IBA
- Vipas39 (VPS33B interacting protein, apical-basolateral polarity regulator, spe-39 homolog): acts upstream of or within, IMP PMID:27435297 | involved in, IEA; IBA; ISO
- Vps33b (vacuolar protein sorting 33B): acts upstream of or within, IMP PMID:27435297 | involved in, IBA
- Wdr11 (WD repeat domain 11): involved in, ISS; ISO
- Wls (wntless WNT ligand secretion mediator): involved in, IBA; IEA; ISO
- Ywhah (tyrosine 3-monooxygenase/tryptophan 5-monooxygenase activation protein, eta polypeptide): acts upstream of or within, IDA PMID:12446771

Genes annotated directly: involved in, IEA (87):
- Ap1s3 (adaptor-related protein complex AP-1, sigma 3)
- Snx10 (sorting nexin 10)
- Vps11 (VPS11, CORVET/HOPS core subunit)
- Sec24c (SEC24 homolog C, COPII coat complex component)
- Bcap31 (B cell receptor associated protein 31)
- Xpo1 (exportin 1)
- Tomm22 (translocase of outer mitochondrial membrane 22)
- Tnpo1 (transportin 1)
- Appbp2 (amyloid beta precursor protein binding protein 2)
- Ap3m2 (adaptor-related protein complex 3, mu 2 subunit)
- Vps16 (VSP16 CORVET/HOPS core subunit)
- Kpnb1 (karyopherin subunit beta 1)
- Cltb (clathrin light chain B)
- Chml (choroideremia-like)
- Mlph (melanophilin)
- Xpot (exportin, tRNA (nuclear export receptor for tRNAs))
- Cog3 (component of oligomeric golgi complex 3)
- Tgfbrap1 (transforming growth factor, beta receptor associated protein 1)
- Bcap29 (B cell receptor associated protein 29)
- Vti1b (vesicle transport through interaction with t-SNAREs 1B)
- Ramp1 (receptor (calcitonin) activity modifying protein 1)
- Sytl1 (synaptotagmin-like 1)
- Ramp2 (receptor (calcitonin) activity modifying protein 2)
- Sytl5 (synaptotagmin-like 5)
- Rph3al (rabphilin 3A-like (without C2 domains))
- Exoc6b (exocyst complex component 6B)
- Clta (clathrin light chain A)
- Copb2 (COPI coat complex subunit beta 2)
- Sec61g (SEC61 translocon subunit gamma)
- Copg2 (coatomer protein complex, subunit gamma 2)
- Cse1l (chromosome segregation 1 like)
- Srpra (signal recognition particle receptor alpha)
- Sar1b (secretion associated Ras related GTPase 1B)
- Ipo4 (importin 4)
- Sytl3 (synaptotagmin-like 3)
- Chm (CHM Rab escort protein)
- Tnpo2 (transportin 2 (importin 3, karyopherin beta 2b))
- Ap2b1 (adaptor-related protein complex 2, beta 1 subunit)
- Stx18 (syntaxin 18)
- Sar1a (secretion associated Ras related GTPase 1A)
- Xpo6 (exportin 6)
- Sytl2 (synaptotagmin-like 2)
- Ramp3 (receptor (calcitonin) activity modifying protein 3)
- Sec24b (SEC24 homolog B, COPII coat complex component)
- Vps39 (VPS39 HOPS complex subunit)
- Sec24a (SEC24 homolog A, COPII coat complex component)
- Tomm20 (translocase of outer mitochondrial membrane 20)
- Ipo5 (importin 5)
- Snx33 (sorting nexin 33)
- Vti1a (vesicle transport through interaction with t-SNAREs 1A)
- Selenos (selenoprotein S)
- Ipo11 (importin 11)
- Sytl4 (synaptotagmin-like 4)
- Ap1s2 (adaptor-related protein complex 1, sigma 2 subunit)
- Snx2 (sorting nexin 2)
- Gga3 (golgi associated, gamma adaptin ear containing, ARF binding protein 3)
- Copg1 (coatomer protein complex, subunit gamma 1)
- Myrip (myosin VIIA and Rab interacting protein)
- Ap3m1 (adaptor-related protein complex 3, mu 1 subunit)
- Rims1 (regulating synaptic membrane exocytosis 1)
- Nup214 (nucleoporin 214)
- Copa (coatomer protein complex subunit alpha)
- Copb1 (coatomer protein complex, subunit beta 1)
- Sec23b (SEC23 homolog B, COPII coat complex component)
- Ipo7 (importin 7)
- Vps18 (VPS18 CORVET/HOPS core subunit)
- Sec61b (SEC61 translocon subunit beta)
- Snapin (SNAP-associated protein)
- Ipo9 (importin 9)
- Exoc6 (exocyst complex component 6)
- Ipo8 (importin 8)
- Rims2 (regulating synaptic membrane exocytosis 2)
- Snx11 (sorting nexin 11)
- Rph3a (rabphilin 3A)
- Ipo13 (importin 13)
- Xpo7 (exportin 7)
- Vps41 (VPS41 HOPS complex subunit)
- Sec24d (SEC24 homolog D, COPII coat complex component)
- Exph5 (exophilin 5)
- Uso1 (USO1 vesicle docking factor)
- Gga2 (golgi associated, gamma adaptin ear containing, ARF binding protein 2)
- Xpo5 (exportin 5)
- Ranbp17 (RAN binding protein 17)
- Tomm20l (translocase of outer mitochondrial membrane 20-like)
- Snx5 (sorting nexin 5)
- Cltc (clathrin heavy chain)
- Ap2s1 (adaptor-related protein complex 2, sigma 1 subunit)

Genes annotated directly: involved in, IBA (61):
- Arf1 (ARF GTPase 1)
- Arf2 (ARF GTPase 2)
- Arf3 (ARF GTPase 3)
- Arf4 (ARF GTPase 4)
- Arf5 (ARF GTPase 5)
- Arf6 (ARF GTPase 6)
- Arfip2 (ARF interacting protein 2)
- Arfrp1 (ARF related protein 1)
- Arl1 (ADP-ribosylation factor-like 1)
- Arl11 (ADP-ribosylation factor-like 11)
- Arl14 (ADP-ribosylation factor-like 14)
- Arl4a (ADP-ribosylation factor-like 4A)
- Arl4c (ADP-ribosylation factor-like 4C)
- Arl4d (ADP-ribosylation factor-like 4D)
- Arl5a (ADP-ribosylation factor-like 5A)
- Arl5b (ADP-ribosylation factor-like 5B)
- Arl5c (ADP-ribosylation factor-like 5C)
- Arl6 (ADP-ribosylation factor-like 6)
- Copz2 (coatomer protein complex, subunit zeta 2)
- Dnajc27 (DnaJ heat shock protein family (Hsp40) member C27)
- Ift22 (intraflagellar transport 22)
- Pick1 (protein interacting with C kinase 1)
- Rab14 (RAB14, member RAS oncogene family)
- Rab17 (RAB17, member RAS oncogene family)
- Rab18 (RAB18, member RAS oncogene family)
- Rab19 (RAB19, member RAS oncogene family)
- Rab1b (RAB1B, member RAS oncogene family)
- Rab20 (RAB20, member RAS oncogene family)
- Rab21 (RAB21, member RAS oncogene family)
- Rab22a (RAB22A, member RAS oncogene family)
- Rab23 (RAB23, member RAS oncogene family)
- Rab24 (RAB24, member RAS oncogene family)
- Rab28 (RAB28, member RAS oncogene family)
- Rab29 (RAB29, member RAS oncogene family)
- Rab31 (RAB31, member RAS oncogene family)
- Rab32 (RAB32, member RAS oncogene family)
- Rab38 (RAB38, member RAS oncogene family)
- Rab43 (RAB43, member RAS oncogene family)
- Rab5a (RAB5A, member RAS oncogene family)
- Rab5b (RAB5B, member RAS oncogene family)
- Rab5c (RAB5C, member RAS oncogene family)
- Rab6b (RAB6B, member RAS oncogene family)
- Rabl2 (RAB, member RAS oncogene family-like 2)
- Rabl3 (RAB, member RAS oncogene family-like 3)
- Scfd1 (Sec1 family domain containing 1)
- Scfd2 (Sec1 family domain containing 2)
- Stx8 (syntaxin 8)
- Stxbp1 (syntaxin binding protein 1)
- Stxbp2 (syntaxin binding protein 2)
- Stxbp3 (syntaxin binding protein 3)
- Tmed1 (transmembrane p24 trafficking protein 1)
- Tmed11 (transmembrane p24 trafficking protein 11)
- Tmed3 (transmembrane p24 trafficking protein 3)
- Tmed4 (transmembrane p24 trafficking protein 4)
- Tmed5 (transmembrane p24 trafficking protein 5)
- Tmed6 (transmembrane p24 trafficking protein 6)
- Tmed7 (transmembrane p24 trafficking protein 7)
- Tmed9 (transmembrane p24 trafficking protein 9)
- Trim23 (tripartite motif-containing 23)
- Vps33a (VPS33A CORVET/HOPS core subunit)
- Vps45 (vacuolar protein sorting 45)

Genes annotated directly: involved in, IEA; IBA (20):
- Copz1 (coatomer protein complex, subunit zeta 1)
- Napb (N-ethylmaleimide sensitive fusion protein attachment protein beta)
- Napg (N-ethylmaleimide sensitive fusion protein attachment protein gamma)
- Ric1 (RAB6A GEF complex partner 1)
- Stx11 (syntaxin 11)
- Stx12 (syntaxin 12)
- Stx16 (syntaxin 16)
- Stx17 (syntaxin 17)
- Stx19 (syntaxin 19)
- Stx1a (syntaxin 1A (brain))
- Stx1b (syntaxin 1B)
- Stx2 (syntaxin 2)
- Stx3 (syntaxin 3)
- Stx4a (syntaxin 4A (placental))
- Stx5a (syntaxin 5A)
- Stx6 (syntaxin 6)
- Stx7 (syntaxin 7)
- Vps26a (VPS26 retromer complex component A)
- Vps26b (VPS26 retromer complex component B)
- Vps26c (VPS26 endosomal protein sorting factor C)

Genes annotated directly: involved in, IEA; ISO (7):
- 5730455P16Rik (RIKEN cDNA 5730455P16 gene)
- Acd (adrenocortical dysplasia)
- Cog7 (component of oligomeric golgi complex 7)
- Hdac6 (histone deacetylase 6)
- Nsf (N-ethylmaleimide sensitive fusion protein)
- Snx1 (sorting nexin 1)
- Snx13 (sorting nexin 13)

Genes annotated directly: involved in, ISO (7):
- Drd1 (dopamine receptor D1)
- Timm44 (translocase of inner mitochondrial membrane 44)
- Tlk1 (tousled-like kinase 1)
- Grk3 (G protein-coupled receptor kinase 3)
- Klc1 (kinesin light chain 1)
- Kcnip3 (Kv channel interacting protein 3, calsenilin)
- Marcks (myristoylated alanine rich protein kinase C substrate)

Genes annotated directly: involved in, ISS; IEA; ISO (4):
Slu7, Ehd1, Abca12, Pdcd6

Further genes annotated to more specific terms (278):
1700009N14Rik Abra Adar Agap3 Agt Ahcyl1 Akirin2 Akt1 Ankle1 Appl1 Appl2 Ate1 Atf2 Atg14 Atp6ap1 Bcl3 Bcr Becn1 Bloc1s6 Bmal1 C2cd5 Calr Camsap3 Cchcr1 Cd24a
Cdkn1a Cep131 Cfl1 Chp1 Clip1 Clip3 Clu Cry2 Cwh43 Ddx5 Ddx56 Desi1 Dlg2 Dnajc15 Dnajc19 Dnlz Dtnbp1 Dyrk1a E2f3 Egr2 Eif4enif1 Elavl1 Fam53a Fam53b Fam53c
Fgf9 Frat1 Gcc2 Gckr Glp1r Gnptab Gpn1 Gpn3 Grip1 Grip2 Grpel1 Grpel2 Gsk3b Heatr3 Hgs Hikeshi Hsp90aa1 Hspa4 Hspa5 Hspa8 Hspa9 Hspb1 Igf2r Igtp Il33
Ing1 Insig1 Insig2 Irgm1 Irgm2 Itgb1 Kat5 Kcmf1 Kcnq2 Kcnq3 Kif1a Kif5a Kif5b Kif5c Kpna1 Kpna2 Kpna3 Kpna4 Kpna6 Kpna7 Lamp2 Lhcgr Lmna Lonp2 Lrrc7
Lrrk2 Lypla1 Lyset Map1a Mapk8ip3 Mbtps1 Mbtps2 Mecp2 Med1 Mfsd8 Mmp12 Mon1a Mon1b Mon2 Mtch1 Mtch2 Myo5a Myo5b Nbr1 Ncoa4 Ndp Nedd4 Neto1 Nfatc3 Nfkbia
Nos3 Notch1 Npm1 Nr4a1 Nsg1 Nup107 Nup133 Nup153 Nup155 Nup160 Nup188 Nup35 Nup50 Nup54 Nup62 Nup62cl Nup85 Nup88 Nup93 Nup98 Nutf2 Nxt1 Pam16 Pck1 Pex1
Pex10 Pex12 Pex13 Pex14 Pex16 Pex19 Pex2 Pex26 Pex3 Pex39 Pex5 Pex5l Pex6 Pex7 Phb2 Phip Pik3c3 Pik3r1 Pik3r4 Pkd1 Pml Pola2 Pom121 Pom121l2 Ppp3ca
Ppp3r1 Prickle1 Ptpn23 Pttg1ip Pttg1ip2 Rab11a Rab27b Rab8a Rab8b Ran Ranbp2 Ranbp3 Ranbp3l Ranbp6 Rasl2-9 Reep2 Rftn1 Rilpl1 Rilpl2 Romo1 Rpain Rtn2 Samm50 Scarb2 Scrib
Sec13 Sec61a1 Sec61a2 Sec62 Sec63 Sfn Sirt6 Six2 Six3 Smurf1 Snap23 Snf8 Snupn Snx16 Sorl1 Sort1 Spag17 Spg11 Sprn Sqstm1 Srp14 Srp54a Srp54c Stam Stat3
Stk3 Stk4 Strada Stradb Syk Tbk1 Tert Tgfb1 Timm17a Timm17b Timm21 Timm23 Timm50 Tmco6 Tnpo3 Tomm34 Tomm40 Tomm40l Tomm7 Tomm70a Tpr Traf3ip2 Tram1 Tram1l1 Tram2
Trarg1 Trim37 Trp53 Tsc2 Txnip Ubr4 Umod Usp9x Vamp4 Vps25 Vps28 Vps35 Vps36 Vps37a Vps37b Vps37c Vps37d Vps4a Vps53 Vps54 Vps8 Washc1 Wdr72 Xpo4 Zdhhc12
Zdhhc19 Zfand2b Zfyve16

Identifier: GO:0006886
Parent terms: is a protein transport; is a intracellular transport; part of intracellular protein localization
Child terms with annotated genes: protein import into nucleus (123); protein export from nucleus (35); protein targeting to vacuole (54); endocytosed protein transport to vacuole (1); protein transport within lipid bilayer (10); protein transport to vacuole involved in ubiquitin-dependent protein catabolic process via the multivesicular body sorting pathway (6); protein import into peroxisome membrane (6); intracellular protein transmembrane transport (59); misfolded protein transport (1); polyubiquitinated protein transport (1); protein transport along microtubule (19); neurotransmitter receptor transport, postsynaptic endosome to lysosome (2); endosome to plasma membrane protein transport (20); alpha helical protein insertion into mitochondrial outer membrane (3)
